GO term: epinephrine biosynthetic process
Species: Rattus norvegicus
Database: Gene Ontology annotations
Description: The chemical reactions and pathways resulting in the formation of epinephrine, a hormone produced by the medulla of the adrenal glands that increases heart activity, improves the power and prolongs the action of muscles, and increases the rate and depth of breathing. It is synthesized by the methylation of norepinephrine.
Identifier: GO:0042418
Synonyms: adrenaline biosynthesis; adrenaline biosynthetic process; epinephrine anabolism; epinephrine biosynthesis; epinephrine formation; epinephrine synthesis
Parent terms: is a epinephrine metabolic process; is a catecholamine biosynthetic process
Aspect: biological process
Evidence codes: IBA biological aspect of ancestor; IDA direct assay; IEA electronic annotation; ISO sequence orthology; TAS traceable author statement

Genes annotated directly (2):
- Pnmt (phenylethanolamine-N-methyltransferase): involved in, TAS PMID:11514309; IDA PMID:7914070; IEA
- Th (tyrosine hydroxylase): involved in, IBA; ISO
